Organism: Schizosaccharomyces pombe
Source: Gene Ontology annotations
Aspect: molecular function
Evidence codes: IBA biological aspect of ancestor; IEA electronic annotation; ISS sequence or structural similarity

Genes annotated directly (1):
- leu3: enables, IEA; ISS; IBA

GO term: 2-isopropylmalate synthase activity
Catalysis of the reaction: 3-methyl-2-oxobutanoate + acetyl-CoA + H2O = (2S)-2-isopropylmalate + CoA + H+.
Identifier: GO:0003852
Parent terms: is a acyltransferase activity, acyl groups converted into alkyl on transfer
